Gene set: abnormality of extrapyramidal motor function
Species: Homo sapiens
Database: Harmonizome dataset HPO Gene-Disease Associations
Description: A neurological condition related to lesions of the basal ganglia leading to typical abnormalities including akinesia (inability to initiate changes in activity and perform volitional movements rapidly and easily), muscular rigidity (continuous contraction of muscles with constant resistance to passive movement), chorea (widespread arrhythmic movements of a forcible, rapid, jerky, and restless nature), athetosis (inability to sustain the muscles of the fingers, toes, or other group of muscles in a fixed position), and akathisia (inability to remain motionless). (Human Phenotype Ontology, HP_0002071)
Link: http://compbio.charite.de/hpoweb/showterm?id=HP:0002071
Set type: phenotype
Association: gene-phenotype associations by mapping disease genes to disease phenotypes
Measurement: association by data aggregation

Genes (112):
ASNS NOTCH3 AFG3L2 SYNJ1 COASY SLC30A10 ATXN3 PDE8B CLN6 ATP1A3 KIF5A APOE HTRA1 PRKRA DNAJC6 LRRK2 EIF4G1 POLG TBP PLA2G6 CP JPH3 GCH1 GCDH DCAF17
HTT BAZ1B ATP6AP2 GTF2IRD1 ALG13 HTRA2 SERPINI1 GTF2I TWNK SLC6A3 EARS2 OPA3 C19orf12 SNCB ATXN2 MC1R ETHE1 GLRA1 CDKN2B LYST VPS35 GRN GBE1 ELN TTC19
POT1 TAF1 LIMK1 VPS13A PDGFB PSEN1 CLN3 ATXN7 TBL2 CTC1 TERT SERAC1 HEXA ATXN10 PDGFRB PINK1 GLRB PANK2 ARHGEF9 ATP13A2 GIGYF2 GM2A CHCHD10 SNCA L2HGDH
MMACHC PTS PLP1 PRKN ATXN1 TREX1 PARK7 PPP2R2B TH C9orf72 FMR1 TSEN2 CSF1R TBC1D24 WDR45 HPRT1 FBXO7 TSEN54 UQCRQ CDK4 GAMT SLC20A2 CDKN2A RFC2 CTSF
APP MAPT DCTN1 PRNP CLIP2 CDKN2D FKTN DPYS FTL MECP2 CYP27A1 DNAJC5
